Pathway: dTMP de novo biosynthesis (mitochondrial)
Species: Homo sapiens
Database: HumanCyc, ConsensusPathDB

Genes (5):
- DHFR (dihydrofolate reductase)
- DHFR2 (dihydrofolate reductase 2)
- SHMT1 (serine hydroxymethyltransferase 1)
- SHMT2 (serine hydroxymethyltransferase 2)
- TYMS (thymidylate synthetase)
